Organism: Rattus norvegicus
Source: Gene Ontology annotations
Aspect: biological process
Evidence codes: ISO sequence orthology

Genes annotated directly (1):
- Apoe (apolipoprotein E): involved in, ISO

GO term: regulation of cellular response to very-low-density lipoprotein particle stimulus
Any process that modulates the frequency, rate or extent of cellular response to very-low-density lipoprotein particle stimulus.
Identifier: GO:1905890
Synonyms: regulation of cellular response to VLDL particle stimulus
Parent terms: is a regulation of response to stimulus; is a regulation of cellular process
Regulates: regulates cellular response to very-low-density lipoprotein particle stimulus
